microRNA: mmu-miR-208a-5p
Species: Mus musculus
Database: DIANA-TarBase v9

Targets supported by HITS-CLIP (67):
- Ubn1 (ubinuclein 1)
- Rab21 (RAB21, member RAS oncogene family)
- Rev1 (REV1, DNA directed polymerase)
- Tns2 (tensin 2)
- Pds5b (PDS5 cohesin associated factor B)
- Rab2a (RAB2A, member RAS oncogene family)
- Arf2 (ARF GTPase 2)
- Insr (insulin receptor)
- Bcl2l1 (BCL2-like 1)
- Prune1 (prune exopolyphosphatase)
- Samd8 (sterile alpha motif domain containing 8)
- Abcf3 (ATP-binding cassette, sub-family F member 3)
- Mmp15 (matrix metallopeptidase 15)
- Synpo2l (synaptopodin 2-like)
- Ddx3x (DEAD box helicase 3, X-linked)
- Nfx1 (nuclear transcription factor, X-box binding 1)
- Hspg2 (perlecan (heparan sulfate proteoglycan 2))
- Ints8 (integrator complex subunit 8)
- Arl6ip5 (ADP-ribosylation factor-like 6 interacting protein 5)
- Pcnx1 (pecanex 1)
- Tax1bp1 (Tax1 (human T cell leukemia virus type I) binding protein 1)
- Retreg1 (reticulophagy regulator 1)
- Limd1 (LIM domains containing 1)
- Ttn (titin)
- Fmn1 (formin 1)
- Klhdc10 (kelch domain containing 10)
- Aifm1 (apoptosis-inducing factor, mitochondrion-associated 1)
- Hsdl2 (hydroxysteroid dehydrogenase like 2)
- Atp5f1b (ATP synthase F1 subunit beta)
- Secisbp2l (SECIS binding protein 2-like)
- Atf3 (activating transcription factor 3)
- Brap (BRCA1 associated protein)
- Bptf (bromodomain PHD finger transcription factor)
- Golph3 (golgi phosphoprotein 3)
- Stk11ip (serine/threonine kinase 11 interacting protein)
- Pgd (phosphogluconate dehydrogenase)
- Wasl (WASP like actin nucleation promoting factor)
- Tnpo1 (transportin 1)
- Arhgap35 (Rho GTPase activating protein 35)
- Pgap4 (post-GPI attachment to proteins GalNAc transferase 4)
- Lmod2 (leiomodin 2 (cardiac))
- Bckdha (branched chain ketoacid dehydrogenase E1, alpha polypeptide)
- Ppm1k (protein phosphatase 1K (PP2C domain containing))
- Myh8 (myosin, heavy polypeptide 8, skeletal muscle, perinatal)
- Pdss1 (prenyl (solanesyl) diphosphate synthase, subunit 1)
- Slc20a1 (solute carrier family 20, member 1)
- Tusc2 (tumor suppressor 2, mitochondrial calcium regulator)
- Efl1 (elongation factor like GTPase 1)
- Igf2r (insulin-like growth factor 2 receptor)
- Usp13 (ubiquitin specific peptidase 13 (isopeptidase T-3))
- Trim26 (tripartite motif-containing 26)
- Oxa1l (oxidase assembly 1-like)
- Garre1 (granule associated Rac and RHOG effector 1)
- Pvr (poliovirus receptor)
- Eif4ebp1 (eukaryotic translation initiation factor 4E binding protein 1)
- Kif5b (kinesin family member 5B)
- Ptpn14 (protein tyrosine phosphatase, non-receptor type 14)
- Oxsm (3-oxoacyl-ACP synthase, mitochondrial)
- Hipk1 (homeodomain interacting protein kinase 1)
- Cibar1 (CBY1 interacting BAR domain containing 1)
- Ctsb (cathepsin B)
- Npepps (aminopeptidase puromycin sensitive)
- Hbegf (heparin-binding EGF-like growth factor)
- Dcaf10 (DDB1 and CUL4 associated factor 10)
- Auh (AU RNA binding protein/enoyl-coenzyme A hydratase)
- Mdn1 (midasin AAA ATPase 1)
- Ppfibp1 (PTPRF interacting protein, binding protein 1 (liprin beta 1))
